# intermediate stratum of PalSe

Organism: Mus musculus
Source: Enrichr library Allen Brain Atlas
Set type: genes expressed above or below the brain average in a brain structure
Resource: http://www.brain-map.org/

Up-regulated or higher (301):
Aadacl4, Abcc6, Abhd15, Adcy5, Adora2a, Agrp, Aicda, Ak7, Alcam, Ano1, Ano2, Hap1, Apold1, Armcx5, Ascl1, Aspm, Atp2b4, Baiap3, Bcl11b, Bhlhb9, Brdt, C11ORF91, C11ORF96, C12ORF60, C17ORF75,
C1ORF192, C1qtnf3, C2ORF44, Cacna2d2, Cacng5, Camk2d, Cpb1, Carf, Cartpt, Ccl5, Ccnd2, Cdc20, Cdh8, Cdhr4, Cemip2, Cga, Chmp1b, Chn2, Chst10, Chst3, Clec5a, Clic4, Cltrn, Col23a1, Col6a1,
Col9a3, Coq8b, Cotl1, Cpne5, Crhr2, Csmd3, Csrnp3, Cxcl14, Dek, Dgat2, Dgkb, Dgkg, Dio1, Dlk1, Dll4, Dlx6, Dnaaf4, Dnali1, Dock10, Drd1, Drd2, Dtl, Dynlrb2, Ecel1, Edn1,
Egr1, Elfn1, Enkur, Entpd8, Esyt3, Ezr, Faim, Fgd5, Fgfbp1, Fhl1, Fos, Frmpd2, Fubp1, Fut7, Gabrg1, Gabrg3, Gad1, Gad2, Galnt13, Galr1, Gbx1, Gdpd2, Gfra1, Glp1r, Glt6d1,
Gnai2, Gnrh1, Gpc3, Gpr6, Gpr83, Gpr88, Gprc5a, Gprin3, Grk5, Ngb, Guf1, Hacd4, Hc, Heatr1, Hhat, HIST2H3A, Htr1a, Hydin, Idh2, Igsf5, Inpp4b, Insrr, Iqcg, Isl1, Isoc1,
Itm2c, Ivns1abp, Jak1, Kcnab1, Kcnip2, Kcnj2, KIAA1211L, Kif18b, Kiss1r, Klhl21, Krt7, Lama3, Lancl3, Leo1, Lgsn, Lhx6, Lmo7, Lpar5, Lratd1, Lrrc36, Ly6h, Lypd1, Lzts1, Magel2, Magohb,
Man1a, Map3k1, Map3k15, Mapk15, Mest, MGC50722, Mid2, Mn1, Mrps11, Msrb3, Musk, Myo10, Myo5b, Mzf1, Naaa, Nab1, Ngfr, Nnat, Npas2, Npy2r, Nrp2, Nrsn2, Ntrk1, Nts, Nxph1,
Nxph2, Odad2, Odf1, Or51i2, P3h3, Palmd, Pcdh8, Pcdhac1, Pde10a, Pde9a, Pdik1l, Pdyn, Peg10, Penk, Pex7, Pgls, Pgrmc1, Pilra, Pla2g4f, Plb1, Plce1, Pld5, Plekha7, Pnoc, Postn,
Ppp1r16a, Prc1, Prkcd, Prlr, Psma8, Ptchd3, Pus3, Pyy, Rab3b, Rab4b, Ralyl, Rarb, Rarres2, Rasd2, Rassf8, Rbbp6, Rcn1, Rdh5, Rerg, Rgs2, Rgs20, Rgs9, Rhbdl3, Ric8b, Ripk4,
Ripor2, Rnf20, Rrm2, Rxfp3, S100pbp, S1pr1, Saxo4, Scgb3a2, Scn3a, Scn5a, Serpina9, Serpine2, Shisa7, Slc10a2, Slc10a4, Slc12a1, Slc18a3, Slc22a2, Slc32a1, Slc35f1, Slc6a1, Slc8a1, Smurf2, Snx33, Socs3,
Sox2, Sp8, Spag11b, Spata18, Spg21, Spock3, Ssbp4, Sspn, Stk26, STRA13, Sulf2, Syt14, Syt4, Tacr1, Polk, Tial1, Tiam2, Tifa, Tm4sf20, Tmc7, Tmem131l, Tpo, Tprkb, Trhde, Tro,
Trp53, Trpc4, Tspan15, Ttc12, Ttc21a, Ttc23l, Tut4, Twf1, Ugt2b5, Unc79, Upb1, Wdr6, Whrn, Xpo1, Xpr1, Ythdc1, Zbtb20, Zcchc12, Zdbf2, Zdhhc11, Zdhhc7, Zfp207, Zfp521, Zfp804a, Zic1,
Zkscan14

Down-regulated or lower (300):
Abhd11, Acox3, Adamtsl4, Adipor1, Adpgk, Aen, Aire, Ak3, Akt1s1, Ankib1, Ankrd33, Ankrd9, Anks6, Ap4b1, Aplnr, Arhgap24, Arhgdig, Arl6ip4, Armc7, Arrdc2, Arsa, Asb13, Tat, Atg7, Bche,
Bcl2, Bcl7b, Bend6, Bfar, Bhmt, Bpifb1, C1ORF131, C1ORF159, C1ORF216, C2ORF68, C8ORF33, Capn3, Carmil2, Cavin2, Ccdc102a, Ccdc127, Ccdc22, Ccdc8, Ccne1, Ccr7, Cd40, Cda, Cdk2ap1, Chchd5, Ciapin1,
Cisd2, Cmtm3, Coil, Coq10a, Cryba1, Crybb2, Csrnp1, Cstb, Cxcr2, Dapk3, Dcps, Ddi2, Ddx56, Dexi, Dnajc25, Dram2, Edf1, Ei24, Eif2ak1, Eif4ebp3, Emilin2, Exosc4, Extl3, Fam199x, Fat1,
Fbxl9, Fbxo2, Fbxo30, Fbxo40, Fetub, Fgf13, Fgf4, Fibin, Fitm2, Fnip2, Fntb, Fsd1l, Fzd9, Galk2, Galnt11, Gas2, Gatad2a, Gdf2, Ggct, Ghsr, Gle1, Glis2, Gls2, Gnat1, Gng3,
Gnpda1, Gps2, Grb7, Hax1, Hdhd2, Hdhd3, Hlcs, Hmbox1, Hmox2, Hoxd12, Hps3, Hps6, Hs3st1, Icam4, Idi1, Idnk, Ikbkb, Inhbb, Inpp5e, Irak4, Irx1, Jagn1, Jrk, Kbtbd3, Kcnn1,
KIAA0196, KIAA0586, Kif26b, Kif3c, Lcat, Lipt2, Lrrn4cl, Lypla2, Lysmd2, Mad2l1, Mbtd1, Metrnl, Mgarp, Mgat5, Mgst3, Mindy1, Mlec, Mmaa, Mob1b, Mon1a, Mreg, Mrm1, Mrpl11, Mrpl18, Mrpl52,
Mrpl53, Mrps18b, Mrps24, Mrps25, Mrps34, Mrps35, Mtch2, Mtf1, Mylpf, Naa20, Ndufa8, Ndufaf3, Ndufb2, Ndufb3, Nfkbie, Nhlrc1, Noazfp, Nop53, Npnt, Obscn, Optn, Parp16, Pars2, Pcbd1, Pck1,
Pctp, Pdgfa, Pdk3, Pdpn, Pklr, Plk1, Pno1, Poc5, Pole3, Pomp, Pomt1, Pou2af1, Pparg, Ppp2r3c, Prmt7, Prpf8, Prrg2, Psmb3, Psmb9, Pgf, Ptk6, Ptpn22, Pxn, Pycr3, Rap1gap2,
Rara, Rbbp5, Rbfa, Rbm38, Rfc3, Rfx7, Rgl3, Rgs19, Rhbdf2, Rnd1, Romo1, Rpa1, Rpgrip1l, Rps6ka6, Rtn2, Rxfp4, Rxrb, Sall2, Samd15, Scel, Sclt1, Scnn1b, Sdsl, Sec23a, Sec24b,
Septin5, Sh3bgrl2, Siglece, Sirt5, Skap2, Slc25a20, Slc28a2, Slc38a12, Slc39a9, Slc6a8, Slc9a8, Smcr8, Smyd4, Snap91, Snf8, Snph, Sord, Srp54a, Srpra, Stap1, Stap2, Stat1, Stk35, Stoml2, Szt2,
Tagln2, Tapt1, Tas1r2, Tas2r139, Tbc1d23, Tbxas1, Tfb1m, Tfdp2, Tgfb3, Thap2, Tlx3, Tmem134, Tmem184c, Tmem208, Tmem45a, Tmem60, Tmprss4, Tpp1, Traf3ip3, Traf7, Trappc1, Trnau1ap, Tspan12, Ttbk1, Ttc4,
Txndc15, Txnl4b, Uba3, Ube3b, Ubxn8, Uncx, Usp32, Vps18, Vwc2, Wdr44, Wnt1, Wnt9a, Yeats2, Yeats4, Zbtb24, Zcchc2, Zfhx4, Zfp106, Zfp24, Zfp354c, Zfyve19, Zkscan6, ZNF358, Zscan29, Zscan30
